response to carbon dioxide (GO:0010037)
Caenorhabditis elegans, WormEnrichr library Coexpression Predicted GO Biological Process 2018

Set type: genes predicted for the term from their co-expression with genes already linked to it

Genes (200):
aat-5, abts-3, acr-19, acy-2, aex-3, aex-6, amt-3, avr-14, bug-1, cab-1, cal-2, cal-4, camt-1, cat-1, ccb-1, cdka-1, ceh-18, ceh-24, cha-1, cho-1, ckk-1, ckr-2, clip-1, cmk-1, cpna-4,
cpna-5, cwp-5, daf-37, daf-38, daf-5, dgk-1, dlk-1, dop-1, dop-2, dop-3, dop-5, dop-6, dyn-1, eat-4, egl-10, egl-2, egl-21, egl-23, egl-3, egl-36, egl-47, egl-8, F10E7.9, F21D12.3, F54C9.7,
flp-1, flp-11, flp-12, flp-13, flp-17, flp-18, flp-20, flp-21, flp-22, flp-3, flp-7, flp-8, flp-9, gar-1, gar-2, gar-3, gbb-1, gbb-2, gcy-15, glc-3, glr-3, glr-5, gnrr-4, gpa-14, gpa-2,
gpa-3, gpa-7, gpcp-1, grk-2, hif-1, ida-1, jnk-1, K09E9.4, K11H12.9, kcc-2, kcnl-2, kin-1, kin-2, klu-1, klu-2, kvs-1, lgc-30, lgc-35, lgc-37, lgc-38, lgc-39, lgc-41, lgc-46, lgc-50, lgc-56,
lgc-57, lgc-58, lin-14, lite-1, lron-14, M03C11.1, madd-4, marc-5, mec-1, mec-18, mec-4, mec-9, mgl-2, mgl-3, mod-1, nac-3, nca-2, ncx-4, nhr-6, nlp-1, nlp-14, nlp-7, npr-1, npr-16, npr-18,
npr-27, npr-28, npr-3, odr-10, odr-3, olrn-1, pde-1, pde-3, pde-4, pdfr-1, plc-1, ptl-1, qui-1, rab-3, rab-37, rbf-1, rga-6, rimb-1, sad-1, saeg-1, sbt-1, scd-2, ser-2, ser-4, slo-2,
snet-1, sng-1, snn-1, snt-1, snt-3, snt-4, snt-7, sol-1, sta-1, sulp-1, syd-1, tag-180, tax-6, tbc-16, tbc-8, tmc-1, tom-1, tpa-1, trk-1, trp-1, trp-2, twk-17, twk-29, twk-43, twk-7,
twnk-1, tyra-2, tyra-3, ubc-17, ubc-21, unc-10, unc-103, unc-104, unc-13, unc-14, unc-17, unc-18, unc-2, unc-25, unc-36, unc-41, unc-43, unc-47, unc-58, unc-64, unc-7, unc-77, unc-79, unc-80, unc-9
